GO term: protein localization to centriolar satellite
Species: Homo sapiens
Database: Gene Ontology annotations
Description: A process in which a protein is transported to, or maintained in, a location within a centriolar satellite.
Identifier: GO:0120329
Synonyms: protein localisation to centriolar satellite
Parent terms: is a protein localization to centrosome
Aspect: biological process
Evidence codes: IMP mutant phenotype

Genes annotated directly (1):
- LRRC45 (leucine rich repeat containing 45): involved in, IMP PMID:30131441
